Organism: Mus musculus
Source: Alliance of Genome Resources disease annotations
Evidence codes: IEA electronic annotation; TAS traceable author statement

Associated genes (1):
- Rapsn (receptor-associated protein of the synapse): implicated, TAS (Rapsn<em1Gan>) PMID:31549961 | implicated via orthology, IEA based on RAPSN (Hsa)

Disease: congenital myasthenic syndrome 11
A congenital myasthenic syndrome characterized by autosomal recessive inheritance of low amplitude of the miniature endplate potential and current resulting from deficiency of Acetylcholine Receptor (AChR) at the endplate that has material basis in homozygous or compound heterozygous mutation in the RAPSN gene on chromosome 11p11.
Identifier: DOID:0110675
Synonyms: CMS11; CMS1E; CMS IE; congenital myasthenic syndrome 11 associated with acetylcholine receptor deficiency; congenital myasthenic syndrome 1E; congenital myasthenic syndrome IE
Parent terms: is a autosomal recessive disease; is a congenital myasthenic syndrome; is a Congenital Myasthenic Syndrome, with Facial Dysmorphism, associated with Acetylcholine Receptor Deficiency
